Organism: Drosophila melanogaster
Source: Alliance of Genome Resources disease annotations
Evidence codes: IEA electronic annotation

Associated genes (2):
- Aptx (aprataxin): implicated via orthology, IEA based on APTX (Hsa)
- Atx-1 (Ataxin 1): implicated via orthology, IEA based on ATXN1 (Hsa)

Further genes annotated to more specific terms (4):
- Atx2 (Ataxin-2)
- Atxn7 (Ataxin 7)
- PMCA (plasma membrane calcium ATPase)
- Tbp (TATA binding protein)

Disease: olivopontocerebellar atrophy
A neurodegenerative disease that is characterized by progressive cerebellar ataxia, leading to clumsiness in body movements, veering from midline when walking, wide-based stance, and falls without signs of paralysis or weakness and has material basis in expansion of CAG triplet repeats (glutamine) resulting in degeneration of neuron in the cerebellum, pons and inferior olives.
Identifier: DOID:14784
Synonyms: Dejerine Thomas syndrome; familial olivopontocerebellar atrophies; Familial Olivopontocerebellar Atrophy; Idiopathic Olivopontocerebellar Atrophies; Idiopathic Olivopontocerebellar Atrophy; Inherited Olivopontocerebellar Atrophies
Parent terms: is a neurodegenerative disease; is a multiple system atrophy; is a primary cerebellar degeneration
Child terms with annotated genes: spinocerebellar ataxia 2 (1); spinocerebellar ataxia 7 (1); spinocerebellar ataxia 17 (1); X-linked spinocerebellar ataxia 1 (1)
